# PMC8296534-12885 2021 8309 MOESM1 ESM.docx-0-ABL2 ABL2

Organism: Homo sapiens
Source: Enrichr library Rummagene kinases
Set type: gene sets mined from supplementary tables of open-access papers
Resource: https://rummagene.com/

Genes (101):
PCDH18, UPF3B, APOBEC3G, CBR3, AXL, FANCM, RARA, TMEM127, LRRC7, APOBEC3B, RSPO3, XPC, PLAG1, NTM, INPP4B, MKI67, SFPQ, MCL1, GKN2, CTNND1, ABCB1, PSMB5, ARID1B, MYH11, TUSC3,
POM121L12, CRKL, HCLS1, PRF1, ITGB3, ESR2, H2AC8, MPO, ROS1, RIT1, ADGRA2, SUCLG1, PTPRK, GAB4, OR11G2, HNF1A, IL6, ASH1L, NKX3-1, SNTG1, NCK1, CLSPN, CDA, PAG1, CCND2,
FUS, SPTA1, FGFR4, VHL, SETD2, PIK3CG, BCORL1, MAP3K13, TAL1, SEMA3E, PAX5, KDM3B, EPHA5, AKAP9, ESR1, TCP11, HOXD13, IGF2, APOBEC3D, CDKN1A, PTCH1, DRGX, ZNF217, APOBEC3F, CRYBG3,
CACNA1D, ACVR2A, BAZ2B, APOBEC3H, SRC, EIF3A, DICER1, LCP1, KEAP1, RASA1, NOTCH2, BRWD1, THBS1, BRCA1, TRIO, DLC1, GAB2, EPHA1, COL5A1, TNPO1, NSD2, CHD8, SLC22A2, PGR, FLNC,
H2AC4

Study: PMC8296534
